Set: Defective GGT1 causes Glutathionuria (GLUTH)
Species: Homo sapiens
Database: Harmonizome dataset Reactome Pathways 2014
Set type: pathway

Genes (89):
- ACSM1 (acyl-CoA synthetase medium chain family member 1)
- ACSM2A (acyl-CoA synthetase medium chain family member 2A)
- ACSM2B (acyl-CoA synthetase medium chain family member 2B)
- ACSM4 (acyl-CoA synthetase medium chain family member 4)
- ACSM5 (acyl-CoA synthetase medium chain family member 5)
- AHCY (adenosylhomocysteinase)
- BPNT1 (3'(2'), 5'-bisphosphate nucleotidase 1)
- CNDP2 (carnosine dipeptidase 2)
- COMT (catechol-O-methyltransferase)
- CYP1A2 (cytochrome P450 family 1 subfamily A member 2)
- GCLC (glutamate-cysteine ligase catalytic subunit)
- GCLM (glutamate-cysteine ligase modifier subunit)
- GGCT (gamma-glutamylcyclotransferase)
- GGT1 (gamma-glutamyltransferase 1)
- GGT2P (gamma-glutamyltransferase 2, pseudogene)
- GGT3P (gamma-glutamyltransferase 3 pseudogene)
- GGT5 (gamma-glutamyltransferase 5)
- GGT6 (gamma-glutamyltransferase 6)
- GGT7 (gamma-glutamyltransferase 7)
- GLYAT (glycine-N-acyltransferase)
- GLYATL1 (glycine-N-acyltransferase like 1)
- GLYATL2 (glycine-N-acyltransferase like 2)
- GSS (glutathione synthetase)
- GSTA1 (glutathione S-transferase alpha 1)
- GSTA2 (glutathione S-transferase alpha 2)
- GSTA3 (glutathione S-transferase alpha 3)
- GSTA4 (glutathione S-transferase alpha 4)
- GSTA5 (glutathione S-transferase alpha 5)
- GSTM1 (glutathione S-transferase mu 1)
- GSTM2 (glutathione S-transferase mu 2)
- GSTM3 (glutathione S-transferase mu 3)
- GSTM4 (glutathione S-transferase mu 4)
- GSTM5 (glutathione S-transferase mu 5)
- GSTO1 (glutathione S-transferase omega 1)
- GSTO2 (glutathione S-transferase omega 2)
- GSTP1 (glutathione S-transferase pi 1)
- GSTT1 (glutathione S-transferase theta 1)
- GSTT2 (glutathione S-transferase theta 2 (gene/pseudogene))
- GSTT2B (glutathione S-transferase theta 2B)
- GSTZ1 (glutathione S-transferase zeta 1)
- HPGDS (hematopoietic prostaglandin D synthase)
- MAT1A (methionine adenosyltransferase 1A)
- MAT2A (methionine adenosyltransferase 2A)
- MAT2B (methionine adenosyltransferase 2 non-catalytic beta subunit)
- MGST1 (microsomal glutathione S-transferase 1)
- MGST2 (microsomal glutathione S-transferase 2)
- MGST3 (microsomal glutathione S-transferase 3)
- MTR (5-methyltetrahydrofolate-homocysteine methyltransferase)
- MTRR (5-methyltetrahydrofolate-homocysteine methyltransferase reductase)
- NAT1 (N-acetyltransferase 1)
- NAT2 (N-acetyltransferase 2)
- NNMT (nicotinamide N-methyltransferase)
- OPLAH (5-oxoprolinase, ATP-hydrolysing)
- PAPSS1 (3'-phosphoadenosine 5'-phosphosulfate synthase 1)
- PAPSS2 (3'-phosphoadenosine 5'-phosphosulfate synthase 2)
- SLC26A1 (solute carrier family 26 member 1)
- SLC26A2 (solute carrier family 26 member 2)
- SLC35B2 (solute carrier family 35 member B2)
- SLC35B3 (solute carrier family 35 member B3)
- SLC35D1 (solute carrier family 35 member D1)
- SULT1A1 (sulfotransferase family 1A member 1)
- SULT1A2 (sulfotransferase family 1A member 2)
- SULT1A3 (sulfotransferase family 1A member 3)
- SULT1B1 (sulfotransferase family 1B member 1)
- SULT1C2 (sulfotransferase family 1C member 2)
- SULT1C4 (sulfotransferase family 1C member 4)
- SULT1E1 (sulfotransferase family 1E member 1)
- SULT2A1 (sulfotransferase family 2A member 1)
- SULT2B1 (sulfotransferase family 2B member 1)
- SULT4A1 (sulfotransferase family 4A member 1)
- TPMT (thiopurine S-methyltransferase)
- UGDH (UDP-glucose 6-dehydrogenase)
- UGP2 (UDP-glucose pyrophosphorylase 2)
- UGT1A1 (UDP glucuronosyltransferase family 1 member A1)
- UGT1A3 (UDP glucuronosyltransferase family 1 member A3)
- UGT1A4 (UDP glucuronosyltransferase family 1 member A4)
- UGT1A5 (UDP glucuronosyltransferase family 1 member A5)
- UGT1A6 (UDP glucuronosyltransferase family 1 member A6)
- UGT1A7 (UDP glucuronosyltransferase family 1 member A7)
- UGT1A8 (UDP glucuronosyltransferase family 1 member A8)
- UGT1A9 (UDP glucuronosyltransferase family 1 member A9)
- UGT2A1 (UDP glucuronosyltransferase family 2 member A1 complex locus)
- UGT2B10 (UDP glucuronosyltransferase family 2 member B10)
- UGT2B11 (UDP glucuronosyltransferase family 2 member B11)
- UGT2B15 (UDP glucuronosyltransferase family 2 member B15)
- UGT2B17 (UDP glucuronosyltransferase family 2 member B17)
- UGT2B28 (UDP glucuronosyltransferase family 2 member B28)
- UGT2B4 (UDP glucuronosyltransferase family 2 member B4)
- UGT2B7 (UDP glucuronosyltransferase family 2 member B7)
